Organism: Candida albicans SC5314
Source: Gene Ontology annotations
Aspect: cellular component
Evidence codes: IEA electronic annotation

Genes annotated directly: located in, IEA (4):
- PAP1 (polynucleotide adenylyltransferase)
- CAALFM_C112350WA (exosome catalytic subunit)
- RRP6 (exosome nuclease subunit)
- CAALFM_C700250CA (uncharacterized protein)

GO term: nuclear exosome focus
An nuclear body involved in nuclear mRNA surveilllance. Contains at least Mmi1, or an ortholog of it, and the nuclear exosome.
Identifier: GO:1990251
Synonyms: Mmi1 nuclear focus
Parent terms: is a nuclear body
